# Death in early adulthood

Organism: Homo sapiens
Source: DisGeNET, all sources
Class: Finding

Score 0.1 to 0.3 (46):
- ACTB (actin beta)
- APP (amyloid beta precursor protein)
- BCS1L (BCS1 ubiquinol-cytochrome c reductase complex chaperone)
- CST3 (cystatin C)
- TYMP (thymidine phosphorylase)
- ELN (elastin)
- MSH6 (mutS homolog 6)
- GTF2I (general transcription factor IIi)
- KRAS (KRas proto-oncogene, GTPase)
- LIMK1 (LIM domain kinase 1)
- EPCAM (epithelial cell adhesion molecule)
- MLH1 (mutL homolog 1)
- MSH2 (mutS homolog 2)
- MT-CO1 (mitochondrially encoded cytochrome c oxidase I)
- MT-CO2 (mitochondrially encoded cytochrome c oxidase II)
- MT-CO3 (mitochondrially encoded cytochrome c oxidase III)
- MT-ND1 (mitochondrially encoded NADH dehydrogenase 1)
- MT-ND4 (mitochondrially encoded NADH dehydrogenase 4)
- MT-ND5 (mitochondrially encoded NADH dehydrogenase 5)
- MT-ND6 (mitochondrially encoded NADH dehydrogenase 6)
- MT-TF (mitochondrially encoded tRNA phenylalanine)
- MT-TH (mitochondrially encoded tRNA histidine)
- MT-TL1 (mitochondrially encoded tRNA leucine 1 (UUA/G))
- MT-TQ (mitochondrially encoded tRNA glutamine)
- MT-TS1 (mitochondrially encoded tRNA serine 1 (UCN))
- MT-TS2 (mitochondrially encoded tRNA serine 2 (AGU/C))
- MT-TW (mitochondrially encoded tRNA tryptophan)
- MYL2 (myosin light chain 2)
- PIK3CA (phosphatidylinositol-4,5-bisphosphate 3-kinase catalytic subunit alpha)
- PMS1 (PMS1 homolog 1, mismatch repair system component)
- PMS2 (PMS1 homolog 2, mismatch repair system component)
- POLG (DNA polymerase gamma, catalytic subunit)
- RFC2 (replication factor C subunit 2)
- RPS6KA3 (ribosomal protein S6 kinase A3)
- SCN4A (sodium voltage-gated channel alpha subunit 4)
- SCN5A (sodium voltage-gated channel alpha subunit 5)
- TGFBR2 (transforming growth factor beta receptor 2)
- CLIP2 (CAP-Gly domain containing linker protein 2)
- ALMS1 (ALMS1 centrosome and basal body associated protein)
- BAZ1B (bromodomain adjacent to zinc finger domain 1B)
- GTF2IRD1 (GTF2I repeat domain containing 1)
- SLC9A6 (solute carrier family 9 member A6)
- FAN1 (FANCD2 and FANCI associated nuclease 1)
- VPS13A (vacuolar protein sorting 13 homolog A)
- TBL2 (transducin beta like 2)
- MLH3 (mutL homolog 3)

UMLS: C4022012
